alpha-1,2-mannosyltransferase activity
Aspergillus nidulans FGSC A4, Gene Ontology annotations

Catalysis of the transfer of a mannose residue to an oligosaccharide, forming an alpha-(1->2) linkage.

Identifier: GO:0000026
Parent terms: is a mannosyltransferase activity
Child terms with annotated genes: GDP-Man:Man(3)GlcNAc(2)-PP-Dol alpha-1,2-mannosyltransferase activity (1)
Aspect: molecular function
Evidence codes: IBA biological aspect of ancestor

Genes annotated directly: enables, IBA (8):
- ANIA_06857 (alpha-mannosyltransferase)
- ANIA_08119 (glycosyltransferase family 15 protein)
- ANIA_06571 (alpha-mannosyltransferase)
- ANIA_00086 (glycosyltransferase family 15 protein)
- gpi10 (putative glycosylphosphatidylinositol-alpha 1,2 mannosyltransferase)
- smp3 (glycosylphosphatidylinositol-alpha 1,2 mannosyltransferase smp3)
- ANIA_02752 (glycosyltransferase family 15 protein)
- ANIA_10118 (dolichyl-P-Man:Man(6)GlcNAc(2)-PP-dolichol alpha-1,2-mannosyltransferase)

Further genes annotated to more specific terms (1):
- ANIA_05725 (alpha-1,2-mannosyltransferase ALG11)
